Respiratory distress syndrome infant
Homo sapiens, Enrichr library Rare Diseases AutoRIF ARCHS4 Predictions

Set type: genes associated with a disease
Resource: https://amp.pharm.mssm.edu/geneshot/

Genes (200):
A2M, ABCD1, ACSL1, ACSM5, ADH1A, ADH6, AGXT, ALB, ALDH2, ALDH4A1, AMBP, AMPD3, ANGPTL3, APOA5, APOC1, APOC4-APOC2, APOH, ARAP1, ARG1, ARHGAP31, ARHGEF10L, ARHGEF11, ASGR2, BCL3, C1QA,
C1QC, C1RL, C2, C3, C3P1, C4A, C4B, C4BPA, C6, C8A, C8B, C9, CCR5, CD163, CD68, CEBPB, CEBPD, CFB, CFHR2, CFHR5, CFI, CHMP4B, CLCN7, CPB2, CREG1,
CSF1R, CTSB, CTSD, CTSH, CTSZ, CXCL16, CYP27A1, CYP2C8, CYP2C9, CYP2E1, CYP4A11, DHX58, DPYS, DRAM1, EHD1, EMILIN2, EPAS1, EPHX1, F11, F2, F5, F7, F9, FCGRT, FCN3,
FGA, FGB, FGL1, FLVCR2, FMO5, FTCD, FTL, FURIN, GAA, GJB1, GLYCTK, GPR84, GRAMD1A, GRINA, GRN, H6PD, HAO1, HCK, HGD, HGFAC, HNMT, HP, HPN, HPR, HPX,
HSD17B6, ICAM1, IL13RA1, ITIH1, ITIH3, ITIH4, KNG1, LAMP1, LILRB2, LILRB4, LILRB5, LRG1, MAN2B1, MAPKAPK2, MAT1A, MBL2, MGAT1, MMP19, MST1, MTND4P20, MYO9B, NFKB2, NINJ1, NPC2, NPL,
NUCB1, OGFR, ORM1, ORM2, OSCAR, OSGIN1, PAH, PFKFB3, PILRA, PIM3, PLAUR, PLEKHM2, PLEKHO2, PLG, PLXND1, POR, PRKCD, PROC, PRODH2, PSAP, RAB20, RAB7B, RASSF4, RNASE1, RNF19B,
RP5-966M1.6, RXRA, SAA4, SBNO2, SDS, SEC16B, SELENOP, SERPINA1, SERPINA4, SERPINC1, SERPIND1, SERPINF2, SERPING1, SIGLEC1, SIRPA, SLC15A3, SLC22A1, SLC2A2, SLC38A3, SLC43A2, SLC66A2, SLCO1B1, SLCO2B1, SOCS3, SPHK1,
SPSB1, SQOR, SRC, STAB1, STK40, TGOLN2, TICAM1, TMBIM1, TMEM127, TMT1A, TNFAIP2, TNFRSF14, TNFRSF1B, TNIP1, TOM1, TPP1, TYMP, UGT2B10, UGT2B7, UNC93B1, UROC1, VSIG4, VTN, XXBAC-BPG116M5.17, ZC3H12A
